Organism: Homo sapiens
Source: miEAA, NPInter mature

microRNAs (71):
hsa-miR-3174, hsa-miR-127-5p, hsa-miR-181a-2-3p, hsa-miR-648, hsa-miR-15b-5p, hsa-miR-1303, hsa-miR-367-3p, hsa-miR-339-5p, hsa-miR-590-3p, hsa-miR-548m, hsa-miR-532-3p, hsa-miR-577, hsa-miR-181c-3p, hsa-miR-18b-3p, hsa-miR-4252, hsa-miR-1279, hsa-miR-520g-3p, hsa-miR-34a-3p, hsa-miR-16-1-3p, hsa-miR-190b-5p, hsa-miR-376c-3p, hsa-miR-503-3p, hsa-miR-96-5p, hsa-miR-346, hsa-miR-376b-3p,
hsa-miR-3145-3p, hsa-miR-31-5p, hsa-miR-499a-3p, hsa-miR-497-3p, hsa-miR-525-3p, hsa-miR-22-3p, hsa-miR-610, hsa-miR-181d-5p, hsa-miR-485-3p, hsa-miR-182-3p, hsa-miR-330-3p, hsa-miR-424-5p, hsa-miR-187-3p, hsa-miR-1246, hsa-miR-190a-5p, hsa-miR-569, hsa-miR-2116-3p, hsa-miR-376a-3p, hsa-miR-496, hsa-miR-3190-5p, hsa-miR-4262, hsa-miR-18a-3p, hsa-miR-3202, hsa-miR-655-3p, hsa-miR-448,
hsa-miR-629-3p, hsa-miR-25-3p, hsa-miR-195-3p, hsa-miR-432-3p, hsa-miR-371a-3p, hsa-miR-2117, hsa-miR-621, hsa-miR-656-3p, hsa-miR-551b-3p, hsa-miR-889-3p, hsa-miR-3171, hsa-miR-1298-5p, hsa-miR-595, hsa-miR-34c-5p, hsa-miR-92b-3p, hsa-miR-181b-5p, hsa-miR-494-3p, hsa-miR-223-3p, hsa-miR-520h, hsa-miR-615-3p, hsa-miR-181a-3p

microRNA set: PPAP2A
